microRNA set: L-alanine:2-oxoglutarate aminotransferase activity (GO:0004021)
Species: Mus musculus
Database: miEAA, GO Annotations indirect mature

microRNAs (2):
mmu-miR-24-3p mmu-miR-30e-5p
